Gene list: 12433680-Table2
Species: Homo sapiens
Database: Harmonizome dataset GeneSigDB Published Gene Signatures
Study: PMID:12433680
Link: http://genesigdb.org/genesigdb/signaturedetail.jsp?signatureId=12433680-Table2
Set type: PubMedID
Association: gene-PubMedID associations by PubMedID of publication reporting gene signature
Measurement: association by data aggregation

Genes (47):
- EFEMP2 (EGF-like fibulin extracellular matrix protein 2)
- OAZ1 (ornithine decarboxylase antizyme 1)
- NCOA4 (nuclear receptor coactivator 4)
- GAPDH (glyceraldehyde-3-phosphate dehydrogenase)
- HLA-C (major histocompatibility complex, class I, C)
- PGRMC1 (progesterone receptor membrane component 1)
- HBA1 (hemoglobin subunit alpha 1)
- RGS10 (regulator of G protein signaling 10)
- H2AC20 (H2A clustered histone 20)
- MLH3 (mutL homolog 3)
- TMSB4X (thymosin beta 4 X-linked)
- GPX1 (glutathione peroxidase 1)
- FLNA (filamin A)
- GP1BB (glycoprotein Ib platelet subunit beta)
- RNF24 (ring finger protein 24)
- YWHAH (tyrosine 3-monooxygenase/tryptophan 5-monooxygenase activation protein eta)
- SPARC (secreted protein acidic and cysteine rich)
- ITGA2B (integrin subunit alpha 2b)
- MYL12A (myosin light chain 12A)
- RPL41 (ribosomal protein L41)
- CLU (clusterin)
- TUBA4A (tubulin alpha 4a)
- PKM (pyruvate kinase M1/2)
- UBC (ubiquitin C)
- H2BC14 (H2B clustered histone 14)
- PF4 (platelet factor 4)
- PPBP (pro-platelet basic protein)
- NRGN (neurogranin)
- TOP3B (DNA topoisomerase III beta)
- H2AC19 (H2A clustered histone 19)
- TLN1 (talin 1)
- ITM2B (integral membrane protein 2B)
- F13A1 (coagulation factor XIII A chain)
- TAGLN2 (transgelin 2)
- GNAS (GNAS complex locus)
- HLA-E (major histocompatibility complex, class I, E)
- CD99 (CD99 molecule (Xg blood group))
- ACTB (actin beta)
- FTH1 (ferritin heavy chain 1)
- MYL6 (myosin light chain 6)
- PTMA (prothymosin alpha)
- HBB (hemoglobin subunit beta)
- H2AC6 (H2A clustered histone 6)
- DYNLL1 (dynein light chain LC8-type 1)
- B2M (beta-2-microglobulin)
- H3-3B (H3.3 histone B)
- CCL5 (C-C motif chemokine ligand 5)
